Set: Hereditary Diffuse Gastric Cancer
Species: Homo sapiens
Database: Harmonizome dataset DisGeNET Gene-Disease Associations
Link: https://www.disgenet.org/browser/0/1/0/C1708349
Set type: disease
Association: gene-disease associations curated from genetic association studies
Measurement: genetic association by data aggregation from genome-wide association and other genetic association studies

Genes (306):
ABT1, ACAD8, ACE, ACTC1, ADRB1, ADRB2, AFP, AGTR2, AHR, AKR1C3, ALB, ALDH1A3, ALDH7A1, ALDOB, ALOX5, ANXA5, APC, APEX1, APOA1, AREG, ARFGAP2, ARID1A, ARL6IP5, ATM, ATP6V0D2,
AURKB, BAP1, BCL2L1, BDNF, BID, BIRC2, BIRC5, BLVRB, BMP2, BMP7, BNIP3, BOP1, BRCA1, BRCA2, CA1, CA2, CASP10, CASP8, CAV1, CCND1, CCT7, CD44, CDH1, CDH2, CDK4,
CDKN1A, CDKN1B, CDKN2A, CDKN2D, CDX2, CHEK2, CHFR, CKB, CLCN3, CLDN3, CLN3, CNPY2, COPS7A, CPSF1, CST1, CST7, CTNNA1, CTNNA2, CTNNB1, CTNND1, CTSC, CTSL, CXCL8, CYP2A6, DCBLD2,
DDB1, DES, DLC1, DNAJB4, DNMT1, DNMT3B, DPAGT1, DPYD, DSG1, DSG2, EBI3, ECHS1, ECM1, EEF1A1, EEF1A2, EGFR, ENO1, EPHX3, ERBB2, ERCC1, ERCC2, EXOSC5, F2R, FADS1, FAM168A,
FAT4, FBP1, FCGBP, FGFR2, FGG, FHIT, FILIP1, FKBP2, FSD1, FST, FYN, FZR1, GADD45A, GAST, GKN1, GLI3, GMPR2, GREM1, GSTP1, HBEGF, HIKESHI, HMOX1, HNRNPL, HOXA2, HRAS,
HRH4, HSPA8, HSPB1, HSPD1, HTR1A, ICAM2, ID4, IDH3B, IGFBP3, IGFBP7, IL1B, IL1RN, IL32, IL6, IL6R, ING1, IRF1, IRS2, ITGA5, ITGA8, JUN, JUP, KISS1, KISS1R, KLF6,
KLK10, KMT2A, KMT2C, KRAS, KRT20, KRT8, LGALS3, LRRC3B, M6PR, MAP3K6, MAPK1, MAPK3, MAPK8, MARK1, MBD3L2, MET, MIA, MLF1, MLH1, MMP10, MMP7, MRC1, MRE11, MRPL13, MRPS11,
MRPS18B, MSLN, MSX1, MT2A, MTHFR, MTSS1, MUC1, MUC6, MUTYH, MX1, MYC, NAXD, NBAS, NDUFA2, NDUFS1, NDUFV1, NOP56, NOS3, NOTCH2, NPM1, NT5E, PA2G4, PALB2, PAX6, PDHA1,
PGAM1, PHB1, PIK3CA, PLAGL1, PLAU, PLCE1, PLIN2, PLPP1, POLR1H, POLR3K, PPARG, PPIA, PPIC, PPP2R1A, PRDX5, PREP, PRKAA1, PRKAB1, PRKCB, PRNP, PRPF19, PRR5-ARHGAP8, PSCA, PTGS2, PTOV1,
PTPA, PTPRF, PTPRG, PUS1, PYCARD, RAD23A, RANBP10, RARB, RARRES1, RBP1, RBP4, REG1A, REG4, RGS2, RHOA, RNF43, RORA, RPL13, RPL15, RPL18, RPS15, RPS19, RPS21, RPS26, RPS6,
RRP9, RUNX3, RXRB, SCRN1, SELENBP1, SERBP1, SERPINA1, SERPINB2, SERPINE1, SLC16A3, SLC1A2, SMAD4, SNAI1, SNRPB, SNX5, SOD2, SPRR2A, SPZ1, SREBF2, STAT3, SUCLG1, SYMPK, TAF15, TBX3, TFAP2C,
TFF2, TGFA, TGFBR2, THBD, TIMP3, TMEM63A, TNF, TNFRSF9, TNFSF9, TP53, TPM3, TRAP1, TUBA1C, TWIST1, TYMP, TYMS, UBXN1, ULBP2, UMPS, URM1, WDR46, WIF1, WWOX, XAF1, XRCC1,
XRCC3, ZBTB20, ZNF160, ZNF177, ZNF559, ZNF593
